GO term: monoatomic cation transport
Species: Xenopus laevis
Database: Gene Ontology annotations
Description: The directed movement of a monoatomic cation, into, out of or within a cell, or between cells, by means of some agent such as a transporter or pore. Monatomic cations (also called simple cations) are positively charged ions consisting of exactly one atom.
Identifier: GO:0006812
Parent terms: is a monoatomic ion transport
Child terms with annotated genes: metal ion transport (320); monoatomic cation transmembrane transport (180)
Aspect: biological process
Further genes annotated only to more specific terms: 350
Evidence codes: IEA electronic annotation

Genes annotated directly: acts upstream of or within, IEA (44):
slc9a5.L, panx1.L, slc30a9.L, XB5937757.L, slc30a6.L, slc9a7.S, atp7a.L, slc9a4.S, slc9a9.L, atp7b.L, panx2.S, slc30a10.S, slc30a8.S, slc41a3.S, panx2.L, slc9b2.L, slc30a2.L, slc41a1.S, slc9a7.L, slc30a7.L, slc30a1.S, slc30a8.L, slc9a8.S, slc41a3.L, slc9b2.S,
slc9a1.S, slc30a4.L, slc30a6.S, slc30a9.S, slc30a5.S, slc41a2.L, slc41a2.S, slc30a5.L, slc9d1.L, slc30a3.L, slc9a6.L, slc30a7.S, slc9a4.L, slc9a1.L, chrnb1.L, slc30a2.S, slc30a10.L, slc30a1.L, slc30a4.S
